Organism: Gallus gallus
Source: Gene Ontology annotations
Aspect: molecular function
Evidence codes: IBA biological aspect of ancestor; IEA electronic annotation

Genes annotated directly (3):
- KCNN1: enables, IEA; IBA
- KCNN2: enables, IEA; IBA
- KCNN3: enables, IEA; IBA

GO term: small conductance calcium-activated potassium channel activity
Enables the transmembrane transfer of potassium by a channel with a unit conductance of 2 to 20 picoSiemens that opens in response to stimulus by internal calcium ions. Small conductance calcium-activated potassium channels are more sensitive to calcium than are large conductance calcium-activated potassium channels. Transport by a channel involves catalysis of facilitated diffusion of a solute (by an energy-independent process) involving passage through a transmembrane aqueous pore or channel, without evidence for a carrier-mediated mechanism.
Identifier: GO:0016286
Synonyms: SK calcium-activated potassium channel activity; SK KCa channels; small conductance KCa channels
Parent terms: is a calcium-activated potassium channel activity
